Mouse related proteins
Homo sapiens, Enrichr library Enrichr Users Contributed Lists 2020

Set type: gene lists contributed by users
Resource: https://maayanlab.cloud/Enrichr

Genes (1761):
NADK2, UBE2D1, CHRM3, PLOD3, RRM1, PGM1, KCNA5, RAB11B, VPS72, ZNF319, ODC1, GFI1B, NME2, CWC22, EIF6, WDR5B, RHOJ, LYRM9, ABCB8, BCAT2, SCFD1, ZDHHC18, METTL15, ZNF784, AGMO,
CAPN11, ACTR2, RABGEF1, SPSB1, AIMP1, BBS4, DDX4, RPL18, COL1A2, PSMB1, CHRNA5, ATP13A3, PPP3CC, COL9A1, ANAPC11, DCXR, ATP6V1E2, CAD, RND3, HSPH1, PPP2R1B, IGHMBP2, ZNF775, VPS28, CHMP1A,
ALG14, UBE2D3, RAB5B, DEGS2, DYRK2, KCNC4, NOTCH2, DARS2, PDPK2P, GPX8, CBX1, GOT1, PSMD10, SIRT3, TTLL6, AMPD2, SCN11A, TTLL9, CTSB, GNG12, DDX59, RND2, CSNK2A2, SMAD3, DERA,
COLGALT2, ELAVL4, IMPDH2, RAB43, PSMC4, KCTD5, APBA3, DNAJB8, SLC2A4, AHCYL2, SLC37A3, ARPC1A, PABPC1, SMAD2, AP3S1, KCNG3, DTD1, AP3S2, HNRNPA1L2, PSMB10, TXN, ZNF329, SLC12A4, UBLCP1, KLHL17,
SFN, MAP2K3, GNG7, RHOC, VMP1, DDX19A, DNAJC19, TPM2, RPL34, DNM3, MYO1H, CDC40, EMC3, PMPCA, GANAB, PKLR, MAP1LC3A, CALML3, PARP1, OSGEP, PPP2R5A, EIF3CL, FSCN1, SLC4A8, ACTC1,
TMOD3, FLOT1, GAPDHS, GALNT12, COL9A2, MARK3, MBNL1, AUH, AMPD1, SMARCA5, AHCY, UBC, SLC1A6, DGAT1, SMARCA2, DNAJA4, RND1, CLPTM1, HMGB2, FKBP4, EFHC1, DNAJB12, GOT2, RXRG, GLUD2,
CPNE2, RCVRN, HPCA, POU6F1, CCNK, MAPRE1, FBXW7, GABARAPL1, CNOT6, UBE2K, TBP, PRSS1, NVL, PBX2, PGM5, UBE2N, GNB1, RHOG, NR5A2, TXNDC9, PDPK1, MGAT1, ATP6V0C, PSPH, PCSK4,
TBL1X, ZFP3, PDCD6, RAP2C, ERGIC3, SLC35A3, PNP, TRAP1, SLC25A10, EIF4A1, NSFL1C, GTPBP1, DBR1, OVOL3, TKTL1, ANK1, MAGOH, OSBPL2, DRC11, RHOA, CDK6, ATP6V1F, DCTN6, GLRX5, CHD1L,
RAB13, ATP13A4, MYL7, NIM1K, ZDHHC24, SUMF2, ZNF786, RAB7A, UBE2E3, PPP2CA, CCT7, ALAS1, CANX, MPC1, DDX5, RPL27A, PDK2, SDHAF2, KCND2, ADRA2C, DRD3, CABP4, ATP6V1E1, CABP1, HKDC1,
RIT1, NDUFV1, STRN4, UBASH3A, TIMM17B, ZNF583, RFC4, AGA, ALDH1A1, ANKMY2, TNPO2, YPEL2, PSMB9, KCNA2, PXDN, FTH1, PTBP1, SLX1A, AURKA, PRKAR1B, ENDOG, RSL24D1, RAB40AL, POU1F1, KATNAL1,
GALNT1, RAC1, ZNF691, GALNT7, GABRG1, ENO2, ARPC3, PIM1, MAP2K6, NIT1, LDHA, SLC40A1, CALB2, RAB39A, ENTPD7, BANF1, TTC1, ATP11C, GUCA1A, TAGLN3, TIMM17A, SLC2A1, AP2S1, CCT5, RAB25,
AZIN1, RPL36, YWHAG, KCNS3, NAA50, TBL1Y, ABCB5, PPP2R5C, ZFP1, CDS1, LAMTOR2, IFT52, TARDBP, ACTBL2, ACTL7A, STX6, ATP6V0A1, WDR5, HPCAL1, CAP2, IFT27, MITD1, BEST2, KCND3, CDK7,
KLC1, CTTN, ESRRB, HSPD1, CCT6B, HNRNPA1L3, SPRYD7, FGR, VPS35, NDUFS4, DNAJB3P, DDX56, DDX42, ZFP90, NIP7, PIP5K1A, RAB9A, ADIPOR2, RAB27A, MAP1LC3B, GPN1, VCP, CPS1, CPNE8, MYH10,
PDHA2, LSM4, COL5A2, SLC25A22, DPY19L1, POLR2I, GSTM1, GRAP, DNAJA1, RHBG, EMC6, RSPH9, RPL10A, ACTB, POLR2H, MYL12B, DYNC1H1, NME2P1, CHRNB1, MRPS25, HK3, RDX, C1QTNF9B, COX15, TSPAN31,
CTDSP1, PGD, RXRA, CMPK1, PRDX4, PRSS2, UBE2B, MRAS, PPP5C, NAP1L2, COL19A1, IDH1, MAP1LC3B2, UBE2H, BCAT1, ABCC3, MAPRE3, MYH1, NUBP1, HSP90AB3P, PSMC5, PAPSS1, SEPHS2, IDH3A, HSPA5,
QPRT, RPL4, DLST, SCAI, GLUD1, ATP6V0A4, GLRX2, XPA, ASF1B, WDR45, GRN, GALNT4, PSMD14, MARK2, AP1S2, GGPS1, NUBP2, PSMA2, DNAH3, ABCB11, ACSS1, MARK1, PBX3, KLHL28, ARG1,
RAB15, UBE2L3, MAU2, CHRNA7, TUBB2B, NR2F1, COL11A2, RPL18A, LSM7, KCNMA1, UBL3, MTMR7, SLC1A2, ZSCAN2, CAPN5, COL24A1, YWHAB, RAB40A, ITK, ACAT2, HMGB1, PAPSS2, RPL7L1, GABRP, RIMS4,
OSBPL9, SEPHS1, LMX1B, CCT2, FTMT, TRPC3, SIX6, DRC7, ATP1A2, CSNK2A1, METTL6, PLA2G15, CFAP52, TUBG2, TPM3, RAB8A, WDR45B, GFPT2, PRSS27, TUSC3, KCNA3, PLS3, RFC3, SEPSECS, ALDOB,
LDHB, COL4A2, KCNF1, CDK5, AP1B1, STIP1, CAPN3, TSSK1A, HPCAL4, MCM2, THOC2, EXTL3, CTSK, RAB40B, TUBB4B, RRM2B, CDKL2, ATP6V0B, HNRNPA2B1, ALDH1A2, DHX33, ZFP14, FAU, UCK2, RPL22,
GLRX3, ALDH7A1, ACTG2, GTPBP4, SLC6A3, CSRP1, MAPK8, PSMC3, CHRM4, NUDC, ACTN4, TMBIM6, ZNF436, NAP1L1, RASD1, RHOF, DIS3, RPS26, PRSS12, CSNK1G3, NOTCH3, NME1-NME2, ATP6V1A, PSMA8, CNEP1R1,
ZFP28, SIRT2, GNAI3, NOTCH1, TUBB6, YWHAZ, CDC14A, GALNT2, YPEL3, ESRRG, CHMP6, STXBP3, DNALI1, RPS26P11, FLAD1, MAGT1, FADS1, RAB7B, CUL4A, PMPCB, DPM1, RAB6B, CSNK1A1, RAB10, ATP2A2,
TEC, MRPL4, COL1A1, TLK1, UNC13A, TNNC2, NEK7, AP1M1, CHRNA3, CHRM5, RRAS2, MAPK11, RAB6D, PGK2, ARPC1B, PPP1CA, ZNF48, NR2E3, AURKB, UBE2G2, SIRT6, RAB3B, SYS1, CPE, HSP90AA1,
RPS12, CLPB, DENND6B, NAA11, PRKAR2B, RFC5, RAB11A, ZNF354A, HARS2, KYNU, HSP90AA4P, ADAM10, RPS3A, EPHX1, TUBG1, ALKBH6, MAPK12, ZFP82, UBA5, PGAM2, ZNF689, SCN9A, DYNLL2, CACNB2, POLR2C,
GNAO1, CABP5, CHMP4BP1, RAB32, RPS4X, ARG2, SUFU, IDE, ZNF12, CTSO, TNNC1, ETHE1, DDC, TRNT1, DNAJB1, SLC12A5, ACTA2, RAB2B, RNF103-CHMP3, EDEM1, COL11A1, ILKAP, EIF5B, GLRA4, AHCYL1,
SEC24A, DRG1, SGPL1, CACNB3, B4GALT4, ACY1, ACTL9, XRN2, RPS10, NME4, AMACR, STOM, TKTL2, SLC30A5, BTBD1, HNRNPA1, VPS4A, CNN3, CTDNEP1, GNB3, HSDL1, RASD2, ASNS, POLR2B, DHX36,
SRRT, IFT38, PCID2, SLC17A8, ZNF239, DNAH17, DNAJB6, ACAA2, CAPSL, ABCB4, RAE1, IMPDH1, AP2B1, ZFP41, RAP1BL, CIMAP1A, MPDU1, MYLK4, LHX6, AK6, NAT9, HSPA8, NEK6, CALM3, DHCR7,
ZNF551, EEF1A2, NRAS, SPTBN1, DUS2, FECH, RPS27A, SPSB2, FNTA, RHEBL1, POU4F3, EIF1B, NCS1, DDX31, SLC25A11, RBM22, NUDCD2, SLC4A10, SPNS3, RHOV, NAGA, ZNF771, AK1, EIF5A2, TTLL13,
STARD10, ACTA1, RAB4B, ZNF354C, TUBB3, PSMC2, PPP1CC, FBXL16, RPL13, MPP1, RPS2, ZNF706, COX5A, ATP6V0E1, PDHA1, KCNA6, FAHD1, KIF5A, UBTD2, PGK1, GPD1L, RHOU, HSD17B11, ALDH1A3, ASCC3,
ADRA2B, MYL6, RPL37A, COL13A1, RAB26, ENTPD4, SNX6, MYL10, NT5C3B, KCNA4, SMARCB1, PRKACB, PFKM, ABCB6, FBN2, XPNPEP1, ANKRD44, ELOVL3, ELAVL3, RAB27B, PTRH2, OVOL1, PCCB, METTL15P1, CALB1,
LZTFL1, CTSF, PAPOLB, CSRP3, SLC27A2, ZDHHC9, MYL4, TXNRD1, CDK19, RAB1A, ECHS1, PDE6D, ABCC2, DNAJC18, RAB38, PHYHD1, MYO19, ALDH1L1, EHD4, MYO7B, ABCB10, LIG1, HNF4G, IMP3, ABCB9,
KLC2, GDI1, GNAL, PPIC, RPL5, CDK3, RAP1A, GALNT13, PPIP5K2, HCCS, SDCBP, ZNF260, PPP2R1A, AK2, BIRC5, HDAC8, RHOD, DHODH, MTAP, MYH11, TUFM, STXBP1, SSU72, PPIF, EXD2,
HS6ST3, OTOL1, KLHL27, CCT4, HSP90B2P, KLHL9, CBX3, LIN9, ZNF770, PIM3, MSN, GALNTL5, SLC2A14, CPN1, PRDX2, YPEL1, PCMT1, SND1, MAT1A, RGS13, RBAK, TPH2, SLC17A7, TUBB2A, ACSL4,
PTS, ATP2A3, LCP1, MRPS12, RPS7, CHIC2, KLHL2, NSUN2, CUL4B, SNAPIN, TTC8, TM9SF1, PTPN7, ZNF354B, ELOVL1, ALDOC, OLA1, ZFYVE1, ZIK1, CCT3, SLC35B2, HSPA4, SNX2, HIBCH, DNM1,
CENPA, GPSM1, GABRA1, ACOX3, ELAVL1, GSK3B, DEGS1, CDKAL1, SRP68, KIFAP3, NOP58, LCK, TPO, LYPLA1, PSMC6, GLOD4, FZR1, PLS1, TMEM184A, PSMC1, TWIST2, GPT2, GABRA5, MEIG1, GNB5,
RAB39B, HTR7, GNAT3, RAB3A, RGS6, GNAI1, CDS2, ERLIN1, ITGB7, PLOD1, LHX8, EIF1, MYH7, UBE2A, TKT, NTN4, MLEC, ATG12, HOXB6, SIRT7, EIF3I, SNX1, MTMR6, XAB2, GOT1L1,
MTR, ATP6V0E2, ARIH1, TWIST1, SLC25A1, RAB30, ZDHHC14, CNN1, DNAH5, SRSF1, WDR20, RFK, KCNIP1, VSNL1, RIMS3, PSMB7, CARM1, TSR3, METAP2, PRKX, ETNK1, FZD4, RPL19, CDK18, GALT,
CAP1, GCNT4, ASF1A, HSPA14, PRSS22, SLC25A18, RALA, DNAJA3, SDCBP2, SNF8, PGAM1, KIF5B, DYNLRB1, RRAGC, MYO1D, ALAS2, CCT6A, MAK16, MRPL44, ACTR6, GABRG3, HSPA9, PCSK2, TPT1, DYRK3,
UNC50, PCK1, CDK14, ARL8A, FARS2, RPS14, NR5A1, TUBA4A, COL8A2, SMAD5, TPTEP2-CSNK1E, NAP1L4, MYL12A, HSP90AB1, STX5, PLOD2, ANKRD1, GCK, RNF185, CHRNA2, RARA, CAPN2, PPAN-P2RY11, MAPK10, P4HA1,
SERPINB10, MYH7B, TPM1, COL4A1, DDX41, MAPK1, RAB4A, NRARP, MSI1, CUL5, ARL8B, PSMA7, KCND1, RAB33A, RAB40C, ZNF740, COX17, AFG2A, USP14, GABARAPL2, BICD1, CDK1, RPL37AP8, PTBP2, NCALD,
EPX, RAB5A, ATP1A4, DRC4, MYO7A, ISL2, RAC2, DDX6, KPNB1, ITGB2, SMAD1, BLOC1S1, RHEB, RAB1C, MOGS, RXRB, CDH23, LHX5, POC1B, YWHAQ, GALNT6, CALML4, VPS4B, PGM3, STT3B,
CLGN, DNAJC7, SIAH2, LANCL3, GSTM5, RGS19, MED10, ZFP37, MCM5, PPIL3, RPLP0, AMDHD1, MPP2, SHMT1, PPIP5K1, HMGB3, KATNA1, ATP6V1B2, DIRAS1, RBBP7, PPP4C, DDOST, GTPBP2, ETF1, TNKS,
MAP2K1, ACTRT2, PTPN18, ERP44, ZNF235, BTF3, PAH, OGT, RGS1, KLHL3, PFDN6, CYFIP2, DYRK4, NCBP2, MRM2, GNB4, LSM8, DTYMK, YWHAE, DRD2, UBE2C, TXK, RPL24, UCKL1, MYH3,
NTN3, CALM2, SURF4, RNASEH2A, EEF1A1P5, NR2F6, PKD2, DNAJB5, RANBP1, TULP3, NR2E1, GRAPL, CNOT1, RAP2A, PDK3, METAP1, CPNE9, CTSL, CAPZB, RAP1B, SLC2A3, LIG4, PRKY, TM9SF4, TRAPPC13,
GALNT14, CDK9, RPS3, DOHH, LOXHD1, GNAT1, RAB6A, RPL8, KCNC1, GSTZ1, SLC9A8, GLRA2, HM13, STK11, HTR1F, PIWIL1, SMARCA1, DPYD, UBE2L5, CUL3, ALDH1B1, TPT1P8, EHD3, UCK1, GFPT1,
TPH1, FLII, TEKT3, ENO3, MYH14, PLG, AP1S1, KIF5C, RAB36, SSC4D, TEKT2, CSNK2A3, EHD2, BLK, KCNA1, HTR1D, BPGM, PPIB, RAB8B, DDX3X, ACTRT3, C1QTNF9, ENO1, NFX1, RPL27,
FTH1P19, SRMS, PC, AK8, TOP2B, EIF4A2, FYN, UBE2S, CSTF3, PABPC3, LHX9, ADK, COG8, CHEK2, MAPK9, RAB34, PNCK, KIF3A, WDR35, PPP4R3A, PRKACA, CS, CYP2U1, MYL9, RAB14,
AP1S3, TSSK1B, PGAM4, RBBP4, ME3, EDF1, SLC35A1, KLHL7, IFT81, RAB3D, DHX8, RNMT, TUBB1, CEP76, CHURC1-FNTB, TAF11, CAMK1G, GALNT10, NUBPL, HNRNPDL, GLA, RERG, TXNL4A, CDK8, CRAT,
DDX49, KDELR1, ZNF250, DDX25, PTPRE, PGAP2, HSD17B12, PRDX3, CDK20, STOML3, NDUFS8, DYNLRB2, FRK, PSKH1, RPS18, SLC25A3, TNPO1, SOD1, MYH9, UNC13B, CHRNB2, DNAH2, RGS5, CDC50B, FTHL17,
RAB9B, ACTL7B, MPO, SLC1A7, KLHL8, NCBP2L, IPO5, RIT2, SRPRA, UBE2E2, GLRA1, ATAD1, DDX54, KLC4, DYRK1B, NAT10, MARCO, RAB17, BBS5, SLC17A6, CSNK1G2, RAB2A, GALNT11, ABCF1, RARB,
CDC42, PBX1, ACTR1B, HSPA13, ATP2A1, GALNT5, CAPZA1, NR2F2, ZNF32, PPA2, RBPJL, TXNRD2, DNAI2, NKAP, HPD, EIF5AL1, SCN4A, DDX47, HDAC1, HIPK4, BEST3, GAPDH, SUPT16H, CAPN1, PNPO,
DRC5, GUCA1ANB-GUCA1A, SLC1A1, CHMP3, MAPK13, RAB3C, MAGOHB, ZNF474, SLC4A7, CPSF2, KLHL20, CCNC, PDK1, RAB29, FBP1, GABARAP, RGS16, PIM2, GALNT16, ABCC1, ZNF664, TM7SF2, ZNF668, CETN2, ACTN2,
RAB1B, PPP3CB, BTF3L4, PPIE, ABCF2, AMPD3, EXOSC2, GBE1, POC1B-GALNT4, GYS2, ELOVL7, ALDH2, PTBP3, KLHL12, CHMP4B, SLC5A10, ECI2, ETNK2, CDC14C, RAB12, RFT1, MRPS16, BHMT2, PSMB4, CTSV,
SLC4A4, CHRM1, MAPK14, PPA1, PKD2L1, TUBA1B, ZNF879, ZNF569, YPEL4, FRG1, ADIPOR1, ACTRT1, RPS8, ANAPC10, PPP3CA, RHOH, PELO, DDX55, UBE2NL, ZNF322, HNRNPAB, PRSS3, EMC2, MTPN, ABAT,
CYFIP1, RAB37, CAPN8, SNX5, CCDC77, OSTC, TMEM165, IDH2, PPAN, DRD1, RPL31, TSSK6, KRAS, TEAD1, DNAJB9, KIF3C, DIRAS2, SUCLG1, NTN1, COPB2, ACSL3, UBE2E1, MSI2, KCNC2, ZFP30,
LBR, DNAH8, MICU1, RAB35, UBTD1, ELAVL2, LCAT, GLUL, TXNRD3, SPTLC1, COPS5, SLC13A3, ADRA2A, TUBA1C, ICA1L, PPIL1, PRPS1, RPS5, AGPS, ERLIN2, DBI, FAAH, IFT172, MCCC2, ZFP2,
LRRC23, STX16, RPS25, RGS2, LDHC, SLC12A8, CASP7, CDC14B, EZR, SLC39A7, HDAC2, DIS3L, MYL1, AP4S1, U2AF2, ISL1, DNAI1, MAPK3, GLRX, UNG, CASK, DNAJC2, ARHGDIA, SF3B3, GNAI2,
CETN3, ZNF629, DNAH12, ACTN1, ADHFE1, UBE2D2, RGS8, MSRA, DHX15, RAB19, TMOD4, RHOB, P2RX4, CHORDC1, TUBE1, MYH6, DNM2, RALB, REPIN1, CHDH, TAGLN, ITGB1BP2, KIF3B, UROC1, ARMC6,
RPL6, SPTB, ATP1A3, GABRB3, MYL3, HTR2C, TAP2, RANBP6, PPIA, SIRT5, STXBP2, GOLPH3L, ALG11, HELLS, SYNJ1, CTBP1, RPLP0P6, UAP1, TGFB1I1, ATP1A1, PANK4, TUBB4A, GOLPH3, RPL7, ACTG1,
MYH4, RFC2, ESR2, SCO1, TDG, HADHB, HSPA1A, CAPN12, RAB5C, MAP2K5, NAA60, PFAS, RAD54L2, GALNT3, ZFP62, KIF2A, ACSS2, RAB18, UBE2T, CAV3, AFG3L2, BCHE, NFU1, RHAG, CACNB1,
DNAJB4, SLX1B, FHL5, MEMO1, PRSS3P2, UBA2, GPX7, MARK4, PTPRA, TSSK3, STRN3, POLE, FBP2, SF3B1, MAP2K4, HDAC3, TRPC7, SNX32, EIF1AY, GALNT18, IFT57, DYNLL1, CPT1A, PEPD, ZNF146,
HSPA4L, GPT, POLR3B, CLPTM1L, FARSB, RPL22L1, TPM4, TMED2, CHRNA6, TTLL1, EIF3C, PKM, GPD2, PKD2L2, STT3A, PRKAR2A, GANC, ELOVL2, GTF2B, RRAGA, ABCF3, GPD1, WDR48, ZNF697, LPXN,
ACTR1A, KLC3, UPF1, RAB21, PM20D2, SLC12A9, YES1, PFKP, UFC1, ZNF182, PRSS38, KCNA7, YWHAH, HNF4A, PFKL, RBM39, ACTN3, SLC35A2, ACTL6A, HS6ST1, SLC8A1, NME3, GABARAPL3, KDELR2, DUSP22,
COL25A1, FZD10, CDKL1, TBL1XR1, ALDH8A1, CDK15, BTK, YEATS4, CDC20, CPNE5, UBB, ZNF22, HRAS, AGBL4, COL2A1, MYH8, CAPN9, TYW5, CHRFAM7A, HCFC2, CPSF3, CTBP2, IFT122, RAC3, CTSC,
SLC25A44, FSCN2, SCAMP1, CSNK1D, DRC11L, SLC12A7, RPS13, SLC27A1, GAS2, ALDOA, WDR1, RACK1, GATM, ATP13A2, STK26, CDK2, SPG7, CDC50A, TOP2A, HNRNPA0, KCNV1, PBX4, ZNF287, HSP90B1, MYL6B,
MAP2K2, FH, RBPJ, GNAS, GABRB1, ACAT1, EIF1AX, CTU1, STRN, FLOT2, ARHGDIB, COL27A1, GPS1, LYN, RAB33B, TNKS2, NME1, AP1M2, TAL2, MORN3, PPP2R3C, GCDH, ACTR3, ADRB1, TUBA8,
CTDSPL, CHMP4C, CAPN6, ZNF2, ATP12A, SRSF9, PRPS2, OXSM, FKBP5, SLC25A35, ABCF2-H2BK1, HRH1, HSPA1L, CTDSP2, BCKDK, UBE2Z, CSRP2, RPN1, COA6, DKC1, B4GALT2, COQ2, UBE2J2, SLC25A34, HCK,
BRIX1, CDKL4, ATP7A, RGS7, CALM1, ATP2C1, PPP1CB, RHCG, ZNFX1, HPRT1, AASS, RAB6C, CSNK1G1, SLC27A4, TUBAL3, MAT2A, PCK2, ZMAT2, DNAJA2, CETN1, DDX17, LYPLA2, CRYZ, GNB2, DRG2,
PDK4, CAPZA2, UGP2, DESI1, ATP4A, SLC12A6, EIF5A, CSNK1E, PRDX1, YPEL5, MYL2, HSD17B3, KDELR3, PLSCR1, RAP2B, CTSH, ECHDC2, GNAT2, RAB31, HSPA1B, SPSB4, SNRPD1, RRAS, CASP3, PPP2CB,
PRKAA1, FBXW11, MED7, MPC2, CHRNA1, TMEM184B, MYO1C, MCM6, IMP4, MTG1, EEF1A1, NOP56, EIF4A3, HEXB, CNN2, SLC1A3, FNTB, DDX3Y, UAP1L1, PISD, GYS1, RPL38, SPCS3, DDX46, TMOD1,
CHRM2, LRRC58, RRM2, ACTL6B, KLHL13, ABCC6, AURKC, COLGALT1, EHD1, APBA2, HSPA2, RAB22A, CDK10, MRPL14, CHRNB4, PPP4R3B, ATP6V0A2, RGS4, GUCA1B, RHOQ, ESRRA, TUBA1A, PIP5K1B, PRKAR1A, PPP2R5E,
EMC4, CHRNB3, NPC1, PSMB6, ATP7B, PPP6C, BTRC, CTSS, GDI2, PRPF4, USP5
